GO term: intrinsic apoptotic signaling pathway in response to endoplasmic reticulum stress
Species: Mus musculus
Database: Gene Ontology annotations
Description: The series of molecular signals in which an intracellular signal is conveyed to trigger the apoptotic death of a cell. The pathway is induced in response to a stimulus indicating endoplasmic reticulum (ER) stress, and ends when the execution phase of apoptosis is triggered. ER stress usually results from the accumulation of unfolded or misfolded proteins in the ER lumen.
Identifier: GO:0070059
Synonyms: apoptosis in response to ER stress; apoptosis triggered by ER stress; endoplasmic reticulum stress-induced apoptosis; ER stress-induced apoptosis; intrinsic apoptotic signaling pathway induced by endoplasmic reticulum stress
Parent terms: is a response to endoplasmic reticulum stress; is a intrinsic apoptotic signaling pathway
Aspect: biological process
Evidence codes: IBA biological aspect of ancestor; IDA direct assay; IEA electronic annotation; IGI genetic interaction; IMP mutant phenotype; ISO sequence orthology; ISS sequence or structural similarity; NAS non-traceable author statement; TAS traceable author statement

Genes annotated directly (36):
- Aifm1 (apoptosis-inducing factor, mitochondrion-associated 1): involved in, IMP PMID:18056262
- Apaf1 (apoptotic peptidase activating factor 1): involved in, IMP PMID:16407291
- Atf4 (activating transcription factor 4): involved in, IMP PMID:21159964; IDA PMID:23624402
- Bag6 (BCL2-associated athanogene 6): involved in, IMP PMID:18056262
- Bak1 (BCL2-antagonist/killer 1): acts upstream of or within, IGI with Bax (occurs in fibroblast) PMID:12847083; IGI with Bax (occurs in fibroblast) PMID:15776018; IGI with UniProtKB:P10415 (occurs in fibroblast) PMID:15776018 | involved in, IEA
- Bax (BCL2-associated X protein): acts upstream of or within, IGI with Bak1 (occurs in fibroblast) PMID:12847083; IGI with Bak1 (occurs in fibroblast) PMID:15776018; IGI with UniProtKB:P10415 (occurs in fibroblast) PMID:15776018
- Bbc3 (BCL2 binding component 3): involved in, IMP PMID:16407291; IMP PMID:21159964; IMP PMID:22761832; IBA; 2 more
- Bcl2 (B cell leukemia/lymphoma 2): acts upstream of or within, ISS PMID:15776018
- Brsk2 (BR serine/threonine kinase 2): involved in, ISO
- Casp12 (caspase 12): acts upstream of or within, IGI with Bak1 (occurs in fibroblast) PMID:12847083; IGI with Bax (occurs in fibroblast) PMID:12847083 | involved in, IMP (occurs in epithelial cell of proximal tubule) PMID:10638761; IDA PMID:12097332; TAS PMID:18309324
- Casp3 (caspase 3): involved in, NAS PMID:12097332
- Casp9 (caspase 9): involved in, NAS PMID:12097332
- Cebpb (CCAAT/enhancer binding protein beta): involved in, IMP PMID:9531536
- Chac1 (ChaC, cation transport regulator 1): involved in, ISS; IEA; ISO
- Dab2ip (disabled 2 interacting protein): involved in, IMP PMID:18281285
- Ddit3 (DNA-damage inducible transcript 3): acts upstream of or within, IMP PMID:11854325 | involved in, IMP PMID:21159964; IDA PMID:23624402; IMP (occurs in epithelial cell of proximal tubule) PMID:9531536; IBA; 2 more
- Dnajc10 (DnaJ heat shock protein family (Hsp40) member C10): involved in, ISS; IEA; ISO
- Eif2ak3 (eukaryotic translation initiation factor 2 alpha kinase 3): acts upstream of or within, IMP PMID:11430819
- Ern1 (endoplasmic reticulum to nucleus signalling 1): acts upstream of or within, IDA PMID:11146108 | involved in, IDA PMID:11146108; IMP PMID:19328063; IBA; IEA
- Ern2 (endoplasmic reticulum to nucleus signalling 2): acts upstream of or within, IDA PMID:9755171 | involved in, IDA PMID:9755171; IBA; IEA
- Ero1a (endoplasmic reticulum oxidoreductase 1 alpha): involved in, IMP PMID:19752026
- Gsk3b (glycogen synthase kinase 3 beta): involved in, IDA PMID:23028846
- Ins2 (insulin II): acts upstream of or within, IMP PMID:11854325
- Itpr1 (inositol 1,4,5-trisphosphate receptor 1): involved in, IMP PMID:19752026
- Map3k5 (mitogen-activated protein kinase kinase kinase 5): involved in, IMP PMID:12050113; IBA
- Pmaip1 (phorbol-12-myristate-13-acetate-induced protein 1): involved in, IMP PMID:16407291
- Pml (promyelocytic leukemia): acts upstream of or within, IMP PMID:21030605
- Qrich1 (glutamine-rich 1): involved in, ISS; ISO
- Rnf186 (ring finger protein 186): involved in, ISS; IBA; IEA; ISO
- Tmbim6 (transmembrane BAX inhibitor motif containing 6): acts upstream of or within, IDA PMID:15304216; IMP (occurs in fibroblast) PMID:15304216; IMP (occurs in hepatocyte) PMID:15304216; IMP (occurs in cerebral cortex neuron) PMID:15304216
- Tmem117 (transmembrane protein 117): involved in, ISS; IBA; IEA; ISO
- Tnfrsf10b (tumor necrosis factor receptor superfamily, member 10b): involved in, ISS
- Trib3 (tribbles pseudokinase 3): involved in, ISS; IEA; ISO
- Trp53 (transformation related protein 53): involved in, IMP PMID:16407291
- Ube2k (ubiquitin-conjugating enzyme E2K): acts upstream of or within, ISO
- Xbp1 (X-box binding protein 1): involved in, IMP PMID:19328063

Genes annotated directly: involved in, IEA; ISO (4):
Atp2a3 Atp2a1 Tmem238l Selenok
